Organism: Danio rerio
Source: Alliance of Genome Resources disease annotations
Evidence codes: IEA electronic annotation

Associated genes (10):
- c3a.3 (complement C3a, tandem duplicate 3): marker via orthology, IEA based on C3 (Hsa)
- c3b.1 (complement C3b, tandem duplicate 1): marker via orthology, IEA based on C3 (Hsa)
- c3b.2 (complement C3b, tandem duplicate 2): marker via orthology, IEA based on C3 (Hsa)
- cfb (complement factor B): marker via orthology, IEA based on CFB (Hsa)
- cfbl (complement factor b, like): marker via orthology, IEA based on CFB (Hsa)
- c3a.1 (complement C3a, tandem duplicate 1): marker via orthology, IEA based on C3 (Hsa)
- c3a.2 (complement C3a, tandem duplicate 2): marker via orthology, IEA based on C3 (Hsa)
- c3a.4 (complement C3a, tandem duplicate 4): marker via orthology, IEA based on C3 (Hsa)
- bfb (complement component bfb): marker via orthology, IEA based on CFB (Hsa)
- c3a.6 (complement C3a, tandem duplicate 6): marker via orthology, IEA based on C3 (Hsa)

Disease: boutonneuse fever
A spotted fever that has material basis in Rickettsia conorii subsp conorii, which is transmitted by dog tick (Rhipicephalus sanguineus). The infection has symptom fever, has symptom eschar (usually single), has symptom regional adenopathy, has symptom maculopapular rash on extremities.
Identifier: DOID:14095
Synonyms: African tick typhus; Boutonneuse disease; Boutonneuse fevers; Kenyan tick typhus; Kenya tick typhus; Marseilles fever
Parent terms: is a spotted fever
